spinocerebellar ataxia 35
Homo sapiens, Alliance of Genome Resources disease annotations

An autosomal dominant cerebellar ataxia that is characterized by a slowly progressive ataxia, tremor, dysarthria and hyperreflexia, has material basis in mutation in the TGM6 gene.

Identifier: DOID:0050982
Synonyms: SCA35; spinocerebellar ataxia type 35; TGM6-RELATED CONDITION
Parent terms: is a autosomal dominant cerebellar ataxia
Evidence codes: IAGP association of genotype and phenotype

Associated genes (1):
- TGM6 (transglutaminase 6): implicated, IAGP
